GO term: toxin transmembrane transporter activity
Species: Sus scrofa
Database: Gene Ontology annotations
Description: Enables the transfer of a toxin from one side of a membrane to the other. A toxin is a poisonous compound (typically a protein) that is produced by cells or organisms and that can cause disease when introduced into the body or tissues of an organism.
Identifier: GO:0019534
Parent terms: is a transmembrane transporter activity
Aspect: molecular function
Evidence codes: IBA biological aspect of ancestor; IEA electronic annotation

Genes annotated directly (1):
- SLC17A3 (solute carrier family 17 member 3): enables, IBA; IEA

Genes annotated directly: enables, IEA (5):
- SLC7A8 (solute carrier family 7 member 8)
- SLC22A2 (solute carrier family 22 member 2)
- ABCC2 (ATP binding cassette subfamily C member 2)
- LRP6 (LDL receptor related protein 6)
- ABCG1 (ATP binding cassette subfamily G member 1)
